Organism: Homo sapiens
Source: Harmonizome dataset HMDB Metabolites of Enzymes
Set type: metabolite
Association: protein-metabolite associations by manual literature curation
Measurement: association by literature curation

Genes (42):
ABHD4, ATP10A, ATP10B, ATP10D, ATP11A, ATP11B, ATP11C, ATP8A1, ATP8A2, ATP8B1, ATP8B2, ATP8B3, ATP8B4, ATP9A, CEPT1, NAPEPLD, PEBP1, PEBP4, PEMT, PISD, PLA2G10, PLA2G12B, PLA2G1B, PLA2G2D, PLA2G2E,
PLA2G2F, PLA2G3, PLA2G4A, PLA2G4B, PLA2G5, PLA2G6, PLD1, PLD2, PLD3, PLD4, PLSCR1, PLSCR2, PLSCR3, PLSCR4, PLSCR5, PLTP, SELENOI

Set: PE(20:4(8Z,11Z,14Z,17Z)/22:6(4Z,7Z,10Z,13Z,16Z,19Z))
Link: http://www.hmdb.ca/metabolites/HMDB09441
